Relations of Homo sapiens LMO3 in MSigDB transcription factor motif sets, through Pathway Commons

LMO3 has its expression controlled by AHR; ALX1; ALX4; ATF3; ATP12A; BPTF; CDC5L; CDX2; CEBPA; CEBPD; CEBPG; CRX; DBP; DDIT3; EGR1; EGR2; EGR3; ESRRA; ETS2; FOXA1; FOXA2; FOXC1; FOXD1; FOXD3; FOXF2.
LMO3 has its expression controlled by FOXJ1; FOXJ2; FOXM1; FOXN1; FOXO1; FOXO3; FOXO4; GATA1; GATA2; GATA3; GATA4; GATA6; GFI1; GTF2A1; GTF2A2; HAND1; HMGA1; HNF1A; HNF4A; HOXA4; HOXA9; IRF1; LEF1; LHX3; MAX.
LMO3 has its expression controlled by MAZ; MECOM; MEF2A; MEIS1; MYB; MYC; MYOD1; NF1; NR1H4; NR2F2; NR3C1; NRF1; PAX2; PAX4; PAX6; PAX8; PCBP1; PDX1; PITX2; POU1F1; POU2F1; POU3F2; POU6F1; PRRX2; RFX1.
LMO3 has its expression controlled by RORA; RUNX1; RUNX2; SOX5; SOX9; SREBF1; SRY; TCF3; TFAP4; TLX2; TRAF4; VDR; VSX1; ZBTB18; ZEB1; ZNF384.